Organism: Schizosaccharomyces pombe
Source: PomBase single-locus phenotype annotations

Genes whose perturbation gives this phenotype (2):
- gmf1 (actin regulatory protein gmf1): gmf1+ (wild_type, Overexpression, microscopy) PMID:20517925
- sty1 (mitogen-activated protein kinase Sty1): sty1delta (deletion, microscopy) PMID:32915139

Phenotype: long actin cables
A physical cellular phenotype observed in the vegetative growth phase of the life cycle in which cells form actin cables that are longer than normal.
Identifier: FYPO:0007151
Synonyms: elongated actin cables; increased actin cable length; long actin cables during vegetative growth; long formin-nucleated actin cables
Parent terms: is a abnormal actin cable morphology
